Organism: Mus musculus
Source: miEAA, miRPathDB GO Biological process mature

microRNAs (2):
mmu-miR-501-5p, mmu-miR-142a-5p

microRNA set: epithelium migration
